Organism: Homo sapiens
Source: Gene Ontology annotations
Aspect: biological process
Evidence codes: IDA direct assay

Genes annotated directly (1):
- DYNLL1 (dynein light chain LC8-type 1): involved in, IDA PMID:30464262; IDA PMID:37696958

GO term: negative regulation of DNA strand resection involved in replication fork processing
Any process that stops, prevents, or reduces the frequency, rate or extent of DNA strand resection involved in replication fork processing.
Identifier: GO:0110027
Parent terms: is a regulation of DNA strand resection involved in replication fork processing; is a negative regulation of DNA-templated DNA replication
Regulates: negatively regulates DNA strand resection involved in replication fork processing
